Organism: Mus musculus
Source: miEAA, GO Annotations indirect mature

microRNAs (79):
- mmu-let-7a-5p
- mmu-let-7b-5p
- mmu-let-7c-5p
- mmu-let-7d-5p
- mmu-let-7e-5p
- mmu-let-7f-5p
- mmu-let-7g-5p
- mmu-let-7i-5p
- mmu-miR-10a-5p
- mmu-miR-10b-5p
- mmu-miR-1195
- mmu-miR-1199-5p
- mmu-miR-124-3p
- mmu-miR-1251-5p
- mmu-miR-128-3p
- mmu-miR-129-5p
- mmu-miR-142a-3p
- mmu-miR-142a-5p
- mmu-miR-145a-5p
- mmu-miR-181a-5p
- mmu-miR-18a-5p
- mmu-miR-18b-5p
- mmu-miR-1933-3p
- mmu-miR-1955-3p
- mmu-miR-1961
- mmu-miR-199a-5p
- mmu-miR-19b-3p
- mmu-miR-202-3p
- mmu-miR-2136
- mmu-miR-21a-5p
- mmu-miR-223-3p
- mmu-miR-297a-5p
- mmu-miR-29a-3p
- mmu-miR-3070-2-3p
- mmu-miR-3070-3p
- mmu-miR-3071-5p
- mmu-miR-3089-5p
- mmu-miR-30e-5p
- mmu-miR-3102-5p
- mmu-miR-324-3p
- mmu-miR-329-3p
- mmu-miR-339-5p
- mmu-miR-340-5p
- mmu-miR-344f-3p
- mmu-miR-3473c
- mmu-miR-3473d
- mmu-miR-3572-3p
- mmu-miR-362-3p
- mmu-miR-362-5p
- mmu-miR-376c-3p
- mmu-miR-384-3p
- mmu-miR-425-5p
- mmu-miR-465a-5p
- mmu-miR-465b-5p
- mmu-miR-465c-5p
- mmu-miR-466b-3p
- mmu-miR-466c-3p
- mmu-miR-466d-5p
- mmu-miR-466f-3p
- mmu-miR-466i-3p
- mmu-miR-466i-5p
- mmu-miR-466k
- mmu-miR-466l-5p
- mmu-miR-466m-3p
- mmu-miR-466o-3p
- mmu-miR-466p-3p
- mmu-miR-5135
- mmu-miR-541-5p
- mmu-miR-590-5p
- mmu-miR-665-3p
- mmu-miR-674-5p
- mmu-miR-686
- mmu-miR-692
- mmu-miR-706
- mmu-miR-709
- mmu-miR-758-3p
- mmu-miR-876-5p
- mmu-miR-9-5p
- mmu-miR-98-5p

microRNA set: filamentous actin (GO:0031941)
